Set: GOBP_REGULATION_OF_HUMORAL_IMMUNE_RESPONSE
Species: Homo sapiens
Database: MSigDB 2026.2.Hs, GO biological process
Description: regulation of humoral immune response
Exact source: GO:0002920

Members (43):
- A2M (alpha-2-macroglobulin)
- ACOD1 (aconitate decarboxylase 1)
- C1QBP (complement C1q binding protein)
- C3 (complement C3)
- C4BPA (complement component 4 binding protein alpha)
- C4BPB (complement component 4 binding protein beta)
- CAMP (cathelicidin antimicrobial peptide)
- CCR7 (C-C motif chemokine receptor 7)
- CD46 (CD46 molecule)
- CD55 (CD55 molecule (Cromer blood group))
- CD59 (CD59 molecule (CD59 blood group))
- CD5L (CD5 molecule like)
- CFH (complement factor H)
- CFHR1 (complement factor H related 1)
- CFHR2 (complement factor H related 2)
- CFHR5 (complement factor H related 5)
- CFI (complement factor I)
- CFP (complement factor properdin)
- CLU (clusterin)
- CR1 (complement C3b/C4b receptor 1 (Knops blood group))
- CR1L (complement C3b/C4b receptor 1 like)
- CR2 (complement C3d receptor 2)
- CXCL13 (C-X-C motif chemokine ligand 13)
- FCGR2B (Fc gamma receptor IIb)
- FOXJ1 (forkhead box J1)
- GATA6 (GATA binding protein 6)
- IL17A (interleukin 17A)
- IL17F (interleukin 17F)
- IL1B (interleukin 1 beta)
- KLK3 (kallikrein related peptidase 3)
- MASP1 (MBL associated serine protease 1)
- MIR520B (microRNA 520b)
- MIR520E (microRNA 520e)
- PGC (progastricsin)
- PHB1 (prohibitin 1)
- SERPING1 (serpin family G member 1)
- SPINK5 (serine peptidase inhibitor Kazal type 5)
- SPNS2 (SPNS lysolipid transporter 2, sphingosine-1-phosphate)
- SUSD4 (sushi domain containing 4)
- TREM2 (triggering receptor expressed on myeloid cells 2)
- VSIG4 (V-set and immunoglobulin domain containing 4)
- ZP3 (zona pellucida glycoprotein 3)
- ZP4 (zona pellucida glycoprotein 4)
